Organism: Xenopus laevis
Source: Alliance of Genome Resources disease annotations
Evidence codes: IEA electronic annotation

Associated genes (1):
- txndc15.L (thioredoxin domain containing 15 L homeolog): implicated via orthology, IEA based on TXNDC15 (Hsa)

Disease: Meckel syndrome 14
A Meckel syndrome that has material basis in homozygous or compound heterozygous mutation in the TXNDC15 gene on chromosome 5q31.
Identifier: DOID:0070703
Synonyms: MKS14; TXNDC15-RELATED CONDITION
Parent terms: is a autosomal recessive disease; is a Meckel syndrome
